# regulation of arginine biosynthetic process

Organism: Pseudomonas aeruginosa PAO1
Source: Gene Ontology annotations
Aspect: biological process
Evidence codes: IMP mutant phenotype

Any process that modulates the frequency, rate or extent of arginine biosynthetic process.

Genes annotated directly (1):
- argR (transcriptional regulator ArgR): involved in, IMP PMID:9286981

Identifier: GO:1900079
Synonyms: regulation of arginine anabolism; regulation of arginine biosynthesis; regulation of arginine formation; regulation of arginine synthesis
Parent terms: is a regulation of small molecule metabolic process; is a regulation of amino acid biosynthetic process
Regulates: regulates L-arginine biosynthetic process
